Organism: Homo sapiens
Source: Enrichr library PheWeb 2019
Set type: genes mapped to variants associated with a trait
Resource: http://pheweb.sph.umich.edu/

Genes (23):
C11orf87, CAMK1G, CPXCR1, DLEU1, DMRTA1, FAT4, FLI1, GAK, GALNT11, GET4, IGF1, KLHL1, MCPH1, NFIA, NPAS2, RBM20, RP11-160N1.10, SMNDC1, ST6GAL2, ST6GALNAC2, SUN1, TAOK3, ZSCAN18

Gene list: Malaise and fatigue
